# nucleic acid binding

Organism: Saccharomyces cerevisiae S288C
Source: Gene Ontology annotations
Aspect: molecular function
Further genes annotated only to more specific terms: 1334
Evidence codes: EXP inferred from experiment; IDA direct assay; IEA electronic annotation

Binding to a nucleic acid.

Genes annotated directly (9):
- ADR1 (DNA-binding transcription factor ADR1): enables, EXP PMID:10331877; EXP PMID:9300483; EXP PMID:9642072
- HHO1 (histone H1): enables, EXP PMID:14654695; EXP PMID:15050829; EXP PMID:15878177
- HPR1 (Hpr1p): enables, IDA PMID:12093753
- MFT1 (Mft1p): enables, IDA PMID:12093753
- MSH6 (mismatch repair ATPase MSH6): enables, EXP PMID:17531814
- NHP6A (high-mobility group nucleosome-binding protein): enables, EXP PMID:12381320
- SIR3 (chromatin-silencing protein SIR3): enables, EXP PMID:17176117
- THO2 (Tho2p): enables, IDA PMID:12093753
- THP2 (Thp2p): enables, IDA PMID:12093753

Genes annotated directly: enables, IEA (249):
RNP1, YRF1-8, NRP1, POP6, DBP6, YGR109W-B, PDC2, NOP15, REV3, PRP43, RRP5, SKI2, SUB2, MRH4, MSD1, RIE1, YLR157C-B, DBP1, NOP13, SLM5, CFT1, NRD1, SEN34, PUF2, DBP10,
YRF1-3, TIF2, PET54, YHL009W-B, RAT1, SWS2, MTQ2, YPR158W-B, SPB4, YBL005W-B, YMR050C, WHI4, HSH49, MRD1, YJL113W, YNL284C-B, YRF1-2, MER1, PTI1, YLL067C, PRP2, YJR027W, YDR098C-B, YAR009C, YOR343W-B,
RSE1, HRB1, RNH201, PIN4, PRP16, SEN2, SCP160, YLL032C, RNH70, MSL1, ESF2, ALA1, HEK2, YMR045C, YPL060C-A, CBC2, GFD2, YRF1-6, KRS1, MSL5, YDR316W-B, NAB3, PRP11, YML039W, REX3,
POL2, RNH1, YGR109W-A, RAD3, MUD1, WHI3, NGR1, RRT5, YOR192C-B, HCA4, YDR261C-D, YJL225C, YHC1, MSS116, YGR027W-B, NSR1, PAB1, NUP53, YBL100W-B, YHR218W, UPF3, DHH1, POP2, PRP5, TIF35,
AIR1, DED81, DBP8, AIR2, NAB6, KRR1, YLR410W-B, NOP8, RRP3, POL3, RPB7, RPB9, NOP4, ASM4, MOT2, NPL3, BUD20, SPP2, HRP1, HRQ1, YHS7, FAL1, SEN15, SNP1, PXR1,
YFL066C, YOL103W-B, CHL1, YRF1-4, PRP24, PRP9, SBP1, PRT1, YLR035C-A, YGR161C-D, YLR419W, YJR029W, DBP7, POP7, SSP2, PES4, MAK5, RAD5, RBS1, SPP382, YME2, DHR2, POL1, RTS2, YEL077C,
NAM8, YIL082W-A, YCL019W, YDR034C-D, JSN1, REX2, NOP6, YHL050C, REX4, RPS18A, YPL257W-B, YBR012W-B, YPR137C-B, PRP22, YBL111C, YER160C, ECM16, DIS3, POL5, SLH1, YLR227W-B, DBF4, YML045W, TRM11, MUD2,
YDR514C, RPC11, YIL177C, PUB1, DED1, MIP6, RPB2, RFA2, NUC1, YIL082W, DPS1, YER137C, DBP9, RIM4, MRN1, CUS2, YDR261W-B, YFL002W-A, SGS1, FAP1, IST3, RNA15, HAS1, YDR365W-B, RFA1,
DRS1, YNL054W-B, SGN1, YRF1-5, XRN1, LHP1, TIF3, SUI2, YLL066C, PAN2, YPR204W, NOP12, GBP2, DST1, YDR210C-D, RPS18B, YGR038C-B, YML133C, RRP6, DBP2, YGR161W-B, YRF1-7, PRP28, YRA2, REI1,
EFM5, YDR210W-B, YRF1-1, YHR214C-B, RPA12, MPE1, PBP2, YOR142W-B, YRA1, CWC2, BRR2, CCE1, YER138C, MTR4, TIF1, CMG1, SLU7, ROK1, HFM1, GIS2, YPR158C-D, DBP3, DBP5, SQS1

Identifier: GO:0003676
Parent terms: is a binding
Child terms with annotated genes: transcription regulatory region nucleic acid binding (183); DNA binding (545); RNA binding (1022); DNA/RNA hybrid binding (1); annealing activity (6)
